Gene set: HP_ABNORMAL_DELIVERY
Species: Homo sapiens
Database: MSigDB 2026.2.Hs, Human Phenotype Ontology
Description: Abnormal delivery. An abnormality of the birth process. [https://orcid.org/0000-0002-0736-9199]
Exact source: HP:0001787

Members (126):
SPTBN1, WSB2, HERC2, POR, MAU2, RRAGC, SCN4A, COL25A1, PEX1, CDC42BPB, ZNF699, CACNA1D, TAF1, TAOK1, F2, PTPMT1, COL5A1, ADAMTSL2, LEMD2, PWAR1, CHD8, LGI1, SLC26A2, SERPINH1, ERGIC1,
ATP6V0A2, GP1BB, RNU6ATAC, PWRN1, AGTPBP1, OPA1, TNXB, RNU4ATAC, ITGA2, ASXL3, COQ4, SATB1, LTBP4, MYPN, PGBD5, UGGT1, ARSB, CRTAP, ADAMTS2, RMRP, NOTCH3, RSPRY1, PRKAG2, F8, SCYL2,
MTHFS, SON, CFL2, VARS1, HACD1, PRDM5, NPAP1, KDM3B, IARS2, MED12, COL1A1, TPM3, COL3A1, COL1A2, KLHL40, DHRS3, TPM2, ZNF469, DHCR7, EEF1A2, EEFSEC, ARID2, VKORC1, ORC1, MTM1,
DST, LDHA, UNC13A, SLC6A5, DTYMK, RNU2-2, NEB, KDM6B, FGFR3, SHPK, KBTBD13, ANKRD11, GGCX, COL5A2, RBM10, SNORD116-1, EMILIN1, CHST3, WDR83OS, ASH1L, MKRN3, SPINK5, ITGB3, ZFX, ZMPSTE24,
PIGA, PLOD1, GP1BA, CYP11A1, MKS1, ADNP, SNORD115-1, MAGEL2, LMOD3, ACTA1, RYR1, ITGA2B, PTPN23, KCNK3, PTCD3, HNRNPK, DEF6, UQCC2, MCM4, POLR3A, KLHL41, AXIN1, ACY1, CD109, UBAP2L,
MYH3
